regulation of hippo signaling
Homo sapiens, Harmonizome dataset GO Biological Process Annotations 2025

Any process that modulates the frequency, rate or extent of hippo signaling. (Gene Ontology, GO_0035330)

Link: http://amigo.geneontology.org/amigo/term/GO:0035330
Set type: biological process
Association: gene-biological process associations from curated gene annotations
Measurement: association by literature curation

Genes (42):
- AARS1 (alanyl-tRNA synthetase 1)
- AJUBA (ajuba LIM protein)
- ARRDC3 (arrestin domain containing 3)
- CORO7-PAM16 (CORO7-PAM16 readthrough)
- DHDDS (dehydrodolichyl diphosphate synthase subunit)
- DLG5 (discs large MAGUK scaffold protein 5)
- FRMD1 (FERM domain containing 1)
- FRMD6 (FERM domain containing 6)
- IQCJ-SCHIP1 (IQCJ-SCHIP1 readthrough)
- LIMD1 (LIM domain containing 1)
- MAP2K3 (mitogen-activated protein kinase kinase 3)
- MAP4K4 (mitogen-activated protein kinase kinase kinase kinase 4)
- MAPK14 (mitogen-activated protein kinase 14)
- MARK3 (microtubule affinity regulating kinase 3)
- MOB3B (MOB kinase activator 3B)
- MOB4 (MOB family member 4, phocein)
- NEK8 (NIMA related kinase 8)
- NF2 (NF2, moesin-ezrin-radixin like (MERLIN) tumor suppressor)
- NUAK2 (NUAK family kinase 2)
- PPP2CA (protein phosphatase 2 catalytic subunit alpha)
- PPP2R1A (protein phosphatase 2 scaffold subunit Aalpha)
- PRP4K (pre-mRNA processing factor kinase PRP4K)
- SCHIP1 (schwannomin interacting protein 1)
- SHANK2 (SH3 and multiple ankyrin repeat domains 2)
- SIKE1 (suppressor of IKBKE 1)
- SIRT1 (sirtuin 1)
- SLMAP (sarcolemma associated protein)
- SOX11 (SRY-box transcription factor 11)
- SRC (SRC proto-oncogene, non-receptor tyrosine kinase)
- STK24 (serine/threonine kinase 24)
- STK4 (serine/threonine kinase 4)
- STRIP1 (striatin interacting protein 1)
- STRN3 (striatin 3)
- STRN4 (striatin 4)
- TIAL1 (TIA1 cytotoxic granule associated RNA binding protein like 1)
- VCP (valosin containing protein)
- VGLL4 (vestigial like family member 4)
- WTIP (WT1 interacting protein)
- WWC1 (WW and C2 domain containing 1)
- WWC2 (WW and C2 domain containing 2)
- WWC3 (WWC family member 3)
- YWHAE (tyrosine 3-monooxygenase/tryptophan 5-monooxygenase activation protein epsilon)
